Organism: Homo sapiens
Source: ChEA3 tissue library, urinary
Content: genes co-expressed with the factor in samples of this tissue

Co-expressed genes (300):
RUNX1T1, PDE3A, DDR2, PODN, MYOCD, ZEB2, CPED1, CDR1, FILIP1, SPARCL1, TGFB3, SGCD, PDLIM3, MFAP5, ABI3BP, SYNPO2, DMD, MEF2C, EPHA3, AC013461.1, MSRB3, EBF1, APOD, LHFPL6, ADGRD1,
SORBS1, CACNA1C, PMP22, NHSL2, RPL36AP33, ITGBL1, GLT8D2, MAP1B, GAS7, CYBRD1, COL15A1, RBMS3, RP11-589M4.4, CCDC80, SH3D19, SOX5, MAP1A, GLP2R, DPYSL2, TCF4, BNC2, SYNE3, GREM2, KCNN3, IGF1,
ABCA8, TUBAP4, DIAPH2, TRAJ30, SMAD1, FGF14, LAMA2, RP11-415D17.1, LSM1P1, IRAG1, ARHGAP21, PPP1R12B, AKAP13, PZP, CHRM2, PRRX1, ST6GALNAC5, AKAP6, MYOM1, IGSF10, FMNL3, NFIB, CSGALNACT2, ELMO1, PI16,
PARVA, CALCRL, MUSK, CMAHP, PPP3CC, PLN, DOCK10, ARHGAP20, TMOD2, STEAP4, RSL24D1P8, FOXF1, FHL5, MYLK, ATF7, CELF2, SMOC2, MBNL1, SVEP1, LAMA4, JMJD1C, PID1, ENTPD1, HAND2, GASK1B,
RP11-1060J15.3, RECK, ANTXR1, RBBP8P1, ADRA2A, IL16, MMP2, SEC31A, RP11-712B9.6, ACTA2, GEM, SVIL, OMD, SPON1, CILP, LRRC8C, MPEG1, FCHSD2, GLIS3, MPDZ, RP11-647P12.2, CH25H, MFAP4, AC104978.1, GOLGA5P1,
IGHEP2, ZCCHC7, CDC42BPA, ZSWIM6, UTRN, ASAP1, GAB3, RYR2, PRDM6, PCDHGC4, COL14A1, PBX3, PTGDR, GRK5, GRAP2, FGF7, RAB30, ZCCHC24, CALD1, CNRIP1, CSGALNACT1, TMEM131L, PIK3CG, MYO5A, MLLT10,
SLIT3, ADCY4, RPS20P20, NANOGP5, FILIP1L, RAPGEF5, HDAC4, NIBAN1, APBB2, RP11-358D17.1, NAV1, PREX2, FLI1, EHBP1, DPYD, CEP170, CCDC141, MTRNR2L6, LPAR1, LRCH1, KCTD12, PHACTR2, JAM3, SERPINF1, SIGLEC6,
CD93, PPFIA2, ERC1, CHRDL2, ERCC6L2, TRAJ4, CNST, RASSF2, RP11-467I20.4, MEOX2, RP11-58O3.1, ANGPTL2, FKBP1AP2, RASA3, EPB41L2, MUC5B, PALM2AKAP2, TCP11L2, LRRC18, ZFPM2, PDGFD, STIM2, CTTNBP2NL, AKT3, OR56B1,
TRAJ10, RPL23AP55, DOCK11, RHOJ, CTSK, ARHGEF6, SLC18A2, MCTP1, TMEM71, DISC1, MESTP1, SNX9, SFRP2, PDE4B, KMT2E, TPM2, FBXO32, ABCA10, ATP8B4, RPS29P22, CYLD, GXYLT2, CCSER2, GS1-115G20.2, GAB1,
HDX, EML1, KMT2A, FBXL7, PLAGL1, WDR7, TJP1, HIVEP1, ZNF438, TRAJ35, MTRNR2L8, ITGA4, CALHM5, CREB3L1, ARHGAP31, JAML, IRAK3, IL6ST, GAPDHP47, HCFC2, ANGPTL1, RP11-1277A3.2, RORA, ZNF106, NPM1P45,
NFIA, TMF1, PDZRN4, QTMAN, PEAK1, HLX, MEF2A, METTL24, OGN, CCDC3, RFTN1, CDK17, ZNF521, ADAMTS2, KCNMA1, PTPN22, DOCK4, ZNF385D, JAZF1, FOXN3, AC003080.4, ACTG2, CCL21, PPP1R12A, SLC9A9,
LUM, CDH11, ANTXR2, HNRNPA1P76, LEPR, PDZRN3, CASQ2, ELK3, ITGA1, RPL23AP22, NRP1, ZNF407, RPS27P16, OR52U1P, CDON, ONECUT1, ECM2, LMCD1, CLEC1A, CTD-2562G15.2, RP11-1113L8.6, TRAF3IP3, TRAJ17, GUCY1A2, NRP2

Transcription factor: ZEB1 (zinc finger E-box binding homeobox 1)
